Tmed8
Mus musculus, miEAA, miRTarBase mature

microRNAs (2):
- mmu-miR-17-5p
- mmu-miR-9-5p
